# ZNF268 (zinc finger protein 268)

Organism: Homo sapiens
Source: ChEA3 tissue library, pancreas
Content: genes co-expressed with the factor in samples of this tissue

Co-expressed genes (300):
PPIAL4G INTS6 TRIM72 GPLD1 GAN ZNF333 PCDHB1 PGBD4 MIR9-1HG CFAP251 KIAA0825 MARVELD2 SLC30A7 ZNF578 CALN1 PPARA PAX1 CNDP1 IBA57 ARIH1 AICDA SERAC1 ZNF652 ERVFRD-1 LLNLF-187D8.1
SCRG1 CNR2 ABHD18 DCUN1D3 ALG14 ZNF876P FBXO48 PIAS2 LGI1 RP11-358L22.2 GDPGP1 MYO3B RP5-994D16.11 H2BC26 SEC14L3 FAM110D TBR1 ANGEL2 ERCC4 MS4A10 SYT14 CCDC148 KIAA1210 MYADML ZNF93
PPIL6 GPATCH2 TMEM239 PXYLP1 ZNF284 ZNF100 ERBB4 SRGAP2B FAM76A RNASEH2B SULT1A1 ZDHHC15 SALL3 DPPA4 CDKL1 ZNF254 KLLN GDAP2 BCDIN3D RP11-474L11.5 PCNX2 DR1 ZNF492 AC083899.1 WSCD1
TPM4P1 ZNF285 KB-1980E6.2 MEIOC MTRNR2L4 TDRD12 SLC35G3 TTC39C RGSL1 MKRN5P RP11-93O17.2 RP11-503N18.5 CCNDBP1 FZD3 CSF2RA CD3G RHD ANKUB1 AC017078.1 RAD51AP1P1 AC002429.5 OTUD4P1 EFR3B CRB1 GRM3
TMPRSS11B ZNF99 SENP2 ZNF66 SYCP3 RP1-34L19.1 ANKS1B RP11-21G15.1 STAR ATP8A2P2 MS4A2 OFD1P17 CDH7 AGBL4 RPS2P45 NIFKP4 SCUBE1 IL5RA RP11-354K4.1 OPRK1 HS3ST3B1 CACNG2 LMO3 CELF5 TNIP3
OR7E21P EML6 GCM1 BTBD7P1 EMX2 BRD7P1 RP11-638L3.4 AC008686.1 RP11-532L16.1 PDGFA MARK2P8 RP11-451G4.2 SLC25A48 RPL7AP69 CT55 ZBTB25 RPGRIP1 WIF1 RP11-66N5.2 MTHFD2P1 PRAMEF17 AC025263.3 CTD-2538A21.1 OR7E148P RP11-159K7.1
ABC7-42418200C9.1 SDAD1P2 OR2H2 GPR85 NDUFB4P2 RP11-792A8.3 RPL23AP19 VN1R8P HTATSF1P1 RP11-266E8.2 FFAR2 RP11-531F16.3 MYOG SPATA6 VEZF1P1 RP13-383K5.4 CD47 CDY7P RP11-329N22.2 RP11-350G24.2 GBP1P1 PPM1N OR8B5P AC091493.1 KRTAP5-4
SEC63P2 RP11-480O10.2 RP11-1217F2.22 CTD-2062F14.2 CTD-2299E8.1 RP5-964H19.2 RPS3AP46 RP11-534I8.1 RP3-455H14.1 PPP1R12BP1 OR7E55P LARP1BP1 MTATP8P2 UBE2HP1 RP5-928E24.4 CTAGE12P RP11-382J24.2 LILRA5 GNAQP1 RPL6P21 HMGN1P14 RPL22P18 ZNF688 UBTFL11 AK6P2
ZNF736P11Y RP11-548N1.1 FARSBP1 EIF2S2P5 MTND2P40 PSMC1P3 RP6-159A1.2 CIBAR1P1 LYPD4 AC074141.3 RP11-420K14.1 RPS5P7 RP1-296G17.3 RP11-703I16.3 RP11-307L3.2 CYCSP35 RP11-113I24.1 RP11-883G10.1 RP11-43P5.1 RP11-473P24.2 CTD-3233P19.8 HMGB3P5 RP11-104C4.6 RP11-494M8.1 DNAJB5P1
NAV3 FGF8 SUZ12P1 AC004386.4 OR7E35P ZNF72BP SLC13A1 AC090453.1 ANKRD45 RP11-472B18.1 MTND1P14 MOBP CDC42SE1 SLC26A4 UBE2NL UBTFL9 BROX RP11-628J14.1 TPT1P12 BCORP1 SDHCP4 TSPY5P MTND4P13 USP44 IMPDH1P6
DASS-23B5.1 ENO4 MSX1 ERHP1 PRKN ADRB1 RP11-364M6.1 SHLD2P2 CMB9-14B22.1 RP3-341D10.1 MTND5P21 RPS6P21 AKAP17BP ZNF92P2 AC010733.5 EYA1 RP11-362F19.2 RP11-309P22.1 FUCA1P1 PPP1R2B RP11-383G6.4 GTF2IRD2P1 RPS20P35 SCYL3 RP4-673D20.6
RPL7P36 EYS RP4-775C13.1 IFNL3P1 CFAP53 SHCBP1L NPM1P11 RP11-347H15.2 MAS1 AC073264.10 DDX6P2 CCNL2P1 ZNF723 ZBTB20 TUBB4BP7 ZNF320 NPM1P14 TPT1P11 RP11-342F17.2 MKRN9P AC004938.5 SFI1 USF1 RHOXF2B SPMIP2
